Organism: Gallus gallus
Source: Gene Ontology annotations
Aspect: molecular function
Evidence codes: IBA biological aspect of ancestor; IEA electronic annotation

Genes annotated directly (1):
- NAMPTP1: enables, IEA; IBA

GO term: nicotinamide phosphoribosyltransferase activity
Catalysis of the reaction: diphosphate + nicotinamide mononucleotide = 5-phospho-alpha-D-ribose 1-diphosphate + H+ + nicotinamide.
Identifier: GO:0047280
Parent terms: is a pentosyltransferase activity
